microRNA: mmu-miR-6994-5p
Species: Mus musculus
Database: DIANA-TarBase v9

Targets supported by HITS-CLIP (7):
Aff4 Atp6v1a Igtp Mrs2 Nol11 Plekha3 Plxna2
